WDR83OS (Homo sapiens): relations recorded in MSigDB transcription factor motif sets

WDR83OS has its expression controlled by ELK1; GABPA; GABPB2; REPIN1.